Organism: Mus musculus
Source: miEAA, GO Annotations indirect mature

microRNAs (5):
- mmu-miR-362-3p
- mmu-miR-329-3p
- mmu-miR-717
- mmu-miR-3097-3p
- mmu-miR-361-5p

microRNA set: RNA endonuclease activity, producing 5'-phosphomonoesters (GO:0016891)
